Organism: Homo sapiens
Source: Harmonizome dataset Reactome Pathways 2024
Set type: pathway
Association: protein-pathway associations from curated pathways
Measurement: association by literature curation

Genes (55):
AKT1, AKT2, AKT3, APAF1, APIP, AVEN, BAD, BAK1, BAX, BBC3, BCL2, BCL2L1, BCL2L11, BID, BMF, C1QBP, CARD8, CASP3, CASP7, CASP8, CASP9, CDKN2A, CYCS, DIABLO, DYNLL1,
DYNLL2, E2F1, GSDMD, GSDME, GZMB, MAPK1, MAPK3, MAPK8, NMT1, PMAIP1, PPP1R13B, PPP3CC, PPP3R1, SEPTIN4, SFN, STAT3, TFDP1, TFDP2, TP53, TP53BP2, TP63, TP73, UACA, XIAP, YWHAB,
YWHAE, YWHAG, YWHAH, YWHAQ, YWHAZ

Set: Intrinsic Pathway for Apoptosis
Link: https://reactome.org/PathwayBrowser/#/R-HSA-109606
